# regulation of isotype switching

Organism: Gallus gallus
Source: Gene Ontology annotations
Aspect: biological process
Evidence codes: IEA electronic annotation

Any process that modulates the frequency, rate or extent of isotype switching.

Genes annotated directly (1):
- SUPT6H (SPT6 homolog, histone chaperone): involved in, IEA

Further genes annotated to more specific terms (13):
SHLD2, CLCF1, RIF1, BCL6, PMS2, TFRC, MSH2, PARP3, SLC15A4, HMCES, PAXIP1, SHLD3, TP53BP1

Identifier: GO:0045191
Synonyms: regulation of class switch recombination; regulation of class switching; regulation of isotype switch recombination
Parent terms: is a regulation of DNA recombination; is a regulation of immunoglobulin production; is a regulation of immunoglobulin mediated immune response; is a regulation of B cell activation
Regulates: regulates isotype switching
Child terms with annotated genes: negative regulation of isotype switching (2); positive regulation of isotype switching (10); regulation of isotype switching to IgE isotypes (2); regulation of isotype switching to IgA isotypes (2); regulation of isotype switching to IgG isotypes (4)
